regulation of skeletal muscle fiber development
Canis lupus familiaris, Gene Ontology annotations

Any process that modulates the frequency, rate or extent of skeletal muscle fiber development. Muscle fibers are formed by the maturation of myotubes. They can be classed as slow, intermediate/fast or fast.

Identifier: GO:0048742
Synonyms: regulation of skeletal muscle fibre development; regulation of skeletal myofiber development; regulation of skeletal myofibre development
Parent terms: is a regulation of myotube differentiation; is a regulation of cell development
Regulates: regulates skeletal muscle fiber development
Child terms with annotated genes: positive regulation of skeletal muscle fiber development (7)
Aspect: biological process
Evidence codes: IEA electronic annotation

Genes annotated directly (1):
- FBXO22 (F-box protein 22): involved in, IEA

Further genes annotated to more specific terms (7):
- MYF6 (myogenic factor 6)
- MYOD1 (myogenic differentiation 1)
- LMOD3 (leiomodin 3)
- MYF5 (myogenic factor 5)
- ACTN3 (actinin alpha 3)
- SHOX2 (SHOX homeobox 2)
- MYOG (myogenin)
